Gene list: MM383
Species: Homo sapiens
Database: Harmonizome dataset DepMap CRISPR Gene Dependency
Description: Melanoma cell line (Cancer Dependency Map)
Link: https://depmap.org/portal/cell_line/ACH-001567
Set type: cell line
Association: gene-cell line associations by sensitivity of cell line to gene knockdown
Measurement: relative cell proliferation

Genes (608):
B3GALNT2, WFDC10B, TRIML2, EVA1B, PDE4C, STOML3, CNR2, GCSAML, NDN, SLAIN2, AKT3, RIPPLY2, PATE1, NOS2, RNASE7, SRRM4, ORAI2, TCAIM, KIF12, CEP164, TMEM158, KIAA1549L, KPNA3, DIAPH2, CYP2R1,
ARHGEF19, NDST1, SCARA3, ETFB, OR2J2, RBFOX3, HTN3, IGFL2, GABRA4, PEA15, FOXP3, C9orf40, NKX6-2, SLC13A1, GUCY2C, TGFBR3L, LIPH, RAPH1, MARCHF7, GAA, SNAP91, SLC3A1, RASSF7, TSLIG3A, UCN3,
PKD2L2, C7orf25, USP2, ZNF625, THEMIS2, HLA-DRA, RGS19, HMG20A, ZNF324B, SFI1, MAP6D1, PRR11, SACS, PDE8B, UGDH, CCNDBP1, SEC61A2, STAC, SPIN1, SLC2A12, ZRANB1, FBXO16, MUC6, GLIS1, GPC2,
ASPHD2, TBL2, ZIC1, EREG, SMIM8, CPED1, MARK3, CHRM5, TERB2, AP5B1, PCDH1, LRRC43, SLC25A37, MATCAP2, EPS15, LARP1B, LIN28A, MESD, NXPH1, SHFL, SRPX2, SPATA9, ROPN1, RIBC1, SPATA20,
RUBCN, PCDHGB3, ST6GALNAC6, SLC6A1, NLRX1, NMUR1, ADIG, DDX4, SLC25A32, RSAD2, UNKL, FOXL1, GFY, DMAC2, MAPKBP1, OR6A2, ZIC5, LHX5, DUSP4, ZNF585B, DPRX, IL18RAP, SPPL2A, ENTREP1, MT1F,
POSTN, TBC1D24, SDR42E1, SDC4, STX3, NTMT1, TIMM17B, SLC9A5, USHBP1, APOC1, HSPB2, FPR3, ACSM3, TTC19, ADGRE2, ZNF548, CNTN4, BHLHE22, GLIS2, MAP2K2, KLHL36, SERPINB7, VAMP8, DBNDD2, CES1,
RAB3A, CARMIL3, EPOR, CBFA2T2, SMIM1, ZNF526, TNS3, STX1B, STX6, HOXA10, DPP7, C16orf78, SDR9C7, ARL10, FAM185A, MAST1, RASIP1, SLC35E1, LILRA4, TNRC18, BRAF, WDFY2, ADAMTS4, CCN1, CEP128,
LDLRAD3, PHYHIPL, SRC, CDH24, ST7L, TIPE2, OR7G3, CEP295, CUEDC2, KRT77, ACY3, ZNF559, SLC6A20, SERGEF, CPB2, ADIPOR1, AHSG, STXBP5, CFAP206, SPINDOC, ITGB3, TBC1D17, NOL3, SAFB2, WHAMM,
TRIM38, PDK1, GABRB3, FOXF1, RXFP1, ZNF679, SPANXN2, CXCR2, TNR, FGFBP1, CEP19, NPW, TSSK6, RPS6KA4, WASHC2A, FEM1A, FAM24B, C14orf93, DCAKD, LRRC52, TFAP2D, GRM4, GLT1D1, RAB33B, ADGRA1,
IL23R, ICAM5, CRACR2B, SBK2, QKI, OR6T1, ARMC1, KLHL25, ADAP1, JSRP1, KRT6A, CCPG1, LPAR1, C1orf53, CYP26B1, B4GALNT2, PROZ, PPP1R3C, MVB12B, MGARP, NR2C2, CLDN23, SOX10, TENM3, RUNX1,
EMC10, DEF8, S1PR4, CLDN4, CX3CR1, CASP8, KLK9, AOC2, TPBG, MC1R, ANKLE1, ZSWIM3, TMSB4X, LIN37, OR1E1, ATG2A, PSTPIP1, CRK, IMPDH1, BMP10, DGCR2, RALGPS2, SGSM3, F13B, GTPBP2,
EVI5L, MAPK1, CHD6, SSTR5, OVOL2, CLTRN, MDH1, BBLN, IGF2BP2, CD27, ANKS1A, NALCN, OR4D6, ZMIZ1, TUBB2B, RPS6KL1, GPR119, CTXN3, MYBPC1, HACL2, STAT2, SECISBP2, THAP12, DDIT4L, HDAC6,
PREX1, ZC3H10, SLC13A3, CCT8L2, HECTD2, ADGRB3, BTG1, RTBDN, CCL7, B3GNT2, SENP1, UFSP1, ZNF256, CHST9, RPGR, PIP5K1B, LHFPL4, FOXF2, JAM3, PROB1, NTN5, SACK1B, RALBP1, C3orf18, ANKRD18A,
PGCKA1, ACVR2A, KCNS1, STT3B, SERTAD1, LZTR1, STK31, NOXO1, ARVCF, FCHO2, SPIB, EHBP1L1, DNAAF8, CBY2, TRIM35, TAOK3, SPANXN3, KLHL40, KRTCAP2, DPY19L1, FBXW10B, ZP4, EOLA2, VGLL3, MARVELD2,
COQ10B, PHGDH, PDLIM3, PAK4, THAP10, C17orf67, PDK2, C1orf185, CSNK1A1L, SEC14L3, SFXN3, FOXO3B, PTGS1, PSPC1, GALNT13, GNRHR, ZPBP, TEC, TMEM44, LGALS13, WIPF3, CSNK1G1, CMTM4, TSC22D4, LAMC3,
GNB2, PPM1G, CLSTN1, RAX, GALE, CHRNA1, MYL12A, FKBP3, SLC30A9, TMEM101, SYT16, ZFR, ACR, ATOH7, IER3IP1, OR8I2, MLXIPL, BMP15, VPS13A, KBTBD2, STT3A, MYL3, HNRNPUL2, ADHFE1, KREMEN2,
PLK2, POC1A, SBK1, RNASE3, PRKACG, ARTN, PDXDC1, FBXL16, MTFR1, SUSD4, TRAPPC14, DAXX, CEP135, SYPL2, RNF207, KCNK4, PHC1, CCDC120, VEPH1, TNFRSF13C, NPM2, TIAL1, ZFAND5, ARL2BP, ADAP2,
TMPRSS11B, PRUNE1, OR4S1, RERGL, APBB1IP, IFNA21, ALDH1A3, SLFN11, ARL3, ADAM22, PLEKHA3, NFYA, TLR8, TBX6, SPEG, FSIP1, MZT2B, PCDHGA9, LRRC3, ZMYM5, SALL1, THOP1, KRT6C, LHFPL5, PLPPR5,
EGLN2, STPG3, MEGF8, OR2T5, RRP36, TMEM267, LMNA, AP1S1, GNAT3, ECE1, CYB5R1, ETV1, DMRTB1, PSMD9, SLIT1, BCAP29, CLCA1, NKX1-2, CATSPER3, COIL, GAPDHS, SLC9A7, SSR3, TMEM35B, PHF10,
INSL3, PLAA, C1QB, PLA2G2D, PPP1R37, CCR10, GPR85, MCAT, ZNF789, EME1, BRPF3, GZMA, PQBP1, PLEK, VPS8, ZNF91, C1orf35, VSTM4, DCUN1D1, SLC22A7, PIGA, ZNF648, BZW2, LMOD1, TBC1D31,
WFDC5, TMEM65, R3HCC1L, OR10G3, MPZL1, CLRN3, MTO1, ZBTB38, MAT2B, NR0B1, NAF1, C3orf38, FUBP1, MYOM3, EPX, SNX21, CRCT1, VCL, SMCO2, PXDC1, ZSWIM2, FAM110D, TFPT, CDH16, SCIN,
COL2A1, ELMO3, PLA2G2F, H2BW1, PROX2, ZNF182, RNF123, FBXL13, ZNF619, ARID1A, ZNF417, S100A12, ZNF672, ZNF530, CEP162, MEGF11, C2CD2, MYO1C, TNNI1, PRPF40B, RNASEH1, MYL11, MARK4, HPSE2, IL17F,
F9, IQSEC3, ACAD9, MYOM2, KCNA3, TFE3, ADAMTS10, HSPA14, SLC9B2, C12orf42, ST3GAL3, ZP3, CAVIN4, FIS1, NR2F1, CEP43, CDON, LENG1, MARCHF8, FN3KRP, CYSTM1, YIPF5, GSDMA, CRISP3, HERC5,
LARP6, ERBB3, SLC23A3, RBSN, ZBTB42, NOS1AP, AP3M1, PALB2, CCN2, GRIA1, MUC1, KRABD5, NPTX1, RSPO3, PHKG2, UNC5CL, COP1, HYCC1, LMCD1, TOR4A, PRDM5, OR5AK2, SLC28A3, FAHD1, ATRX,
SMURF1, CEBPE, MOXD1, MS4A8, ADH6, OR4P4, FANCD2OS, INHBE
